Organism: Drosophila melanogaster
Source: Alliance of Genome Resources curated wild-type expression

Genes expressed here (9):
- CCHa1 (CCHamide-1): (adult stage, immunohistochemistry) PMID:30246807; (adult stage, in situ reporter) PMID:30246807
- Clk (Clock): (adult stage, in situ reporter) PMID:19755581; (adult stage, in situ reporter) PMID:31856635
- cry (cryptochrome): (adult stage, immunohistochemistry) PMID:18399544; (adult stage, RNA in situ) PMID:18399544; 1 more
- FMRFa (FMRFamide): (adult stage, in situ reporter) PMID:16856134
- Gfrl (Glial cell line-derived neurotrophic family receptor-like): (adult stage, in situ reporter) PMID:31856635
- Nplp1 (Neuropeptide-like precursor 1): (adult stage, immunohistochemistry) PMID:16856134
- Pdfr (Pigment-dispersing factor receptor): (adult stage, in situ reporter) PMID:20394051; (adult stage, in situ reporter) PMID:31856635
- per (period): (adult stage, in situ reporter) PMID:16856134; (adult stage, immunohistochemistry) PMID:16856134
- tim (timeless): (adult stage, immunohistochemistry) PMID:16856134

Structure: DN1a neuron
Adult DN1 neuron with its soma in the anterior superior brain, dorsal to the superior lateral protocerebrum (SLP) (Shafer et al., 2006; Reinhard et al., 2022). It is glutamatergic and also expresses Nplp1 (IPNamide) and CCHamide1 (Shafer et al., 2006; Collins et al., 2012; Fujiwara et al., 2018; Reinhard et al., 2022) and Dh44 (Reinhard et al., 2024). It arborizes ipsilaterally in the ventromedial posterior lateral horn and the lateral and dorsal mushroom body accessory calyces with mixed pre- and post-synaptic terminals (Bates et al., 2020; Marin et al., 2020; Reinhard et al., 2022). A ventral projection extends to the posterior optic commissure and follows it laterally, reaching the accessory medulla, where it has mainly presynaptic terminals (Bates et al., 2020; Marin et al., 2020; Reinhard et al., 2022). A large amount of input is from the thermosensory VP3 vPN and VP2 adPN neurons (Marin et al., 2020; Alpert et al., 2020). Activity of the cold-responsive VP3 vPN has a strong inhibitory effect on DN1a (Alpert et al., 2020). There are two of these cells per hemisphere and they are primary neurons (Shafer et al., 2006; Bates et al., 2020). One of these cells per hemisphere additionally extends a branch dorsally into the SLP (Reinhard et al., 2022).
Identifier: FBbt:00007429
Synonyms: anterior DN1 neuron; DN1a
Parent terms: is a DN1 neuron; is a primary neuron; is a adult lateral horn neuron; is a CCHamide-1 neuron; is a adult Dh44 neuron of brain; is a accessory medulla neuron; is a adult glutamatergic neuron
